Disease: mitochondrial complex IV deficiency nuclear type 21
Species: Xenopus laevis
Database: Alliance of Genome Resources disease annotations
Description: A COX deficiency, benign infantile mitochondrial myopathy that has material basis in homozygous mutation in the NDUFA4 gene on chromosome 7p21.3.
Identifier: DOID:0070506
Synonyms: MC4DN21; NDUFA4-RELATED CONDITION
Parent terms: is a autosomal recessive disease; is a COX deficiency, benign infantile mitochondrial myopathy
Evidence codes: IEA electronic annotation

Associated genes (2):
- coxfa4.S (cytochrome c oxidase associated subunit FA4 S homeolog): implicated via orthology, IEA based on COXFA4 (Hsa)
- coxfa4.L (cytochrome c oxidase associated subunit FA4 L homeolog): implicated via orthology, IEA based on COXFA4 (Hsa)
